PMC4387713-supp Gad.255984.114 Table S3.xlsx-S3A-Down Dpy30 KD-Unnamed 1
Homo sapiens, Enrichr library Rummagene signatures

Study: PMC4387713
Set type: gene sets mined from supplementary tables of open-access papers
Resource: https://rummagene.com/

Labelled down (432):
ABCA7, ABCD1, ABHD12B, ACOX1, ACTA1, ACTC1, ACVR1, ADM, AGPAT5, ALDH1A3, ALDH3A2, AMT, ANKRD24, ANKRD35, AP1M2, APOC1, APOE, APRT, ARHGEF16, ARMCX1, ARPC2, ASS1, ATP5MC1, ATP6V0E1, BEX1,
BEX2, BMP2, BMPR1A, BOLA2, BOLA2B, BRWD3, CALCR, CASP3, CAV1, CAVIN3, CBR3, CBS, CCDC81, CCKBR, CCL2, CCN1, CCN2, CD24, CD40, CD74, CDH1, CDH3, CDR2, CEACAM1, CEACAM5,
CEACAM6, CEACAM7, CER1, CHST4, CHST9, CKMT1A, CKMT1B, CLDN10, CLDN7, CLIC6, CMBL, COBL, COCH, COL7A1, COMTD1, CRB3, CRIP1, CTSC, CUZD1, CXCR4, CYP26A1, CYP2S1, CYP4F22, CYP51A1, DBNDD2,
DCAF4, DCAF4L1, DCAF4L2, DCTPP1, DCUN1D5, DDX19B, DDX21, DECR1, DENND2B, DHRS2, DHX33, DIAPH2, DKK1, DKK4, DMKN, DMRTA1, DNAJB6, DNAJC7, DNMT3B, DPY30, DRD4, DTX3, DYNC1H1, EEF1A2, EMG1,
EML2, EOMES, EPCAM, ERBB3, ERRFI1, ETS1, ETS2, EXO5, F11R, FABP5, FABP5P3, FAM117B, FAM174B, FAM20A, FBXO2, FGD5, FGF17, FGF2, FGF8, FGFR4, FGFRL1, FKBP4, FOXA3, FOXO1, FOXQ1,
FREM1, FTSJ1, FUCA2, FZD5, GABRB3, GALR2, GART, GBGT1, GCHFR, GCLM, GDF3, GLDC, GLIPR1L1, GNG3, GPATCH4, GPC4, GPX2, GRB14, GRB7, GSC, GSTM1, GSTM5, H2AJ, HAS2, HESX1,
HEY2, HEYL, HFE, HIGD1A, HLA-DMA, HLA-DOA, HLTF, HM13, HMGB3, HMOX1, HNRNPF, HSD11B2, HYLS1, ID1, IDO1, IER3, IRAK1, IRF7, ISG15, ISOC2, ITGB5, ITLN1, ITLN2, ITPR3, JADE3,
KCNF1, KCNK1, KCNK6, KCNS1, KCTD14, KDM6A, KIT, KRTCAP3, L1TD1, LARP1B, LBH, LDHA, LEFTY1, LEFTY2, LHX1, LITAF, LMCD1, LRATD2, LYAR, MAK16, MAL2, MAMDC2, MANEA, MAP2K3, MAP7,
MAPK13, MARVELD2, MARVELD3, MATK, MCM2, MDN1, MED14, MEGF10, MICA, MICB, MICOS10-NBL1, MID1, MID1IP1, MIXL1, MMP9, MOBP, MOCOS, MRS2, MT1X, MT2A, MTHFD1, MUTYH, MYLIP, NANOG, NANOGP1,
NANOGP8, NBL1, NEFH, NFE2L3, NFKBIA, NIBAN1, NLRP12, NMB, NMRK2, NOCT, NODAL, NOP16, NOX4, NPAS1, NPTX1, NPTX2, NPW, NRN1L, NSG1, NSUN7, NT5C, NUDT15, OCIAD2, OTUD6B, OTX2,
OVOL2, P2RX2, P4HTM, PABPC1L, PCK2, PCNX2, PCSK1N, PCSK9, PDLIM1, PDZD4, PHC1, PHLDA1, PIEZO1, PIF1, PIGW, PITPNC1, PKMYT1, PLAAT3, PLPP1, PLPP2, PLS3, PMAIP1, PMEPA1, PNO1, POLB,
POLG2, POLR3G, POU5F1, POU5F1B, PPCS, PPM1B, PPP1R16B, PPP2R2B, PPP2R2C, PRDM1, PRDM14, PRIM1, PRKAR1B, PRKCB, PRKCH, PROCR, PRODH, PROM1, PSG1, PSG3, PSG4, PSG6, PSG7, PSG8, PSG9,
PSMB10, PSMB8, PTGR1, PTMA, PTPMT1, PYCR2, RAB17, RAB25, RAB37, RABGGTB, RAC3, RAI14, RAP1GAP2, RARRES2, RASD1, RASL11B, RBM47, RIMKLB, RNASE1, RPF2, RPL39L, RPRML, RRAS2, RRS1, S100A16,
SALL4, SCAMP5, SCG5, SCGB3A2, SCNN1A, SEH1L, SEMA4A, SERPINB9, SERPINE1, SHISA2, SIGIRR, SLC16A10, SLC16A9, SLC1A5, SLC30A3, SLC35F2, SLC38A1, SLC38A5, SLC39A14, SLC3A2, SLC50A1, SLC7A10, SLC7A14, SLC7A2, SLC7A3,
SLC7A5, SMAD7, SMPDL3B, SNCA, SNX16, SOCS2, SOWAHC, SOX15, SOX17, SOX4, SPINT1, SPINT2, SPP1, SPR, STC2, STOM, STOX2, STX3, STXBP2, SUSD3, SYNGR3, TAGLN2, TAP1, TCEAL3, TCEAL5,
TCEAL7, TCEAL9, TERF1, TESC, TFCP2, TIMP4, TLCD1, TM4SF1, TMBIM1, TMEM216, TMEM63A, TNFRSF8, TNNI3, TPX2, TRIM24, TRIM6, TRIML2, TRPM4, TSPO, TSR1, TTC39B, TTLL12, TUB, TUBA4A, TYSND1,
UBAP2, UCK2, UGP2, UNC5A, UPF3B, UPK1A, UPP1, UPRT, USO1, USP44, UTP14A, UTP14C, VSNL1, WARS1, WDR35, WDR43, WDR72, WFDC2, WNT3, YBX2, ZBTB3, ZFP82, ZNF239, ZNF267, ZNF398,
ZNF518A, ZNF532, ZNF593, ZNF836, ZNF841, ZSCAN10, ZSCAN2
